negative regulation of CD4-positive, alpha-beta T cell proliferation (GO:2000562)
Mus musculus, miEAA, GO Annotations indirect mature

microRNAs (20):
- mmu-miR-125a-5p
- mmu-miR-125b-5p
- mmu-miR-149-5p
- mmu-miR-16-5p
- mmu-miR-181a-5p
- mmu-miR-1894-3p
- mmu-miR-19b-3p
- mmu-miR-210-3p
- mmu-miR-223-3p
- mmu-miR-24-3p
- mmu-miR-27a-3p
- mmu-miR-27b-3p
- mmu-miR-301b-3p
- mmu-miR-30e-5p
- mmu-miR-466d-5p
- mmu-miR-466i-5p
- mmu-miR-466k
- mmu-miR-466l-5p
- mmu-miR-673-5p
- mmu-miR-7b-5p
